microRNA set: cysteine desulfurase activity (GO:0031071)
Species: Homo sapiens
Database: miEAA, GO Annotations indirect mature

microRNAs (7):
- hsa-miR-1284
- hsa-miR-222-3p
- hsa-miR-3663-5p
- hsa-miR-4728-3p
- hsa-miR-4796-5p
- hsa-miR-582-3p
- hsa-miR-601
